Set: PMC6926344-mmc2.xlsx-Supplementary Table 4-Genes At The Intersection Of Estrogen Up-Regulated FC 2 And Alzheimer Down-Regulated
Species: Homo sapiens
Database: Enrichr library Rummagene signatures
Study: PMC6926344
Set type: gene sets mined from supplementary tables of open-access papers
Resource: https://rummagene.com/

Labelled up (85):
ALDOC, GOT1, UBE2D3, RGS20, TAGLN3, ACO2, PRKAR1B, CD200, PRDX3, PTPRN2, GRIA1, ZFR, RPL15, GSPT2, FABP7, SCN2A, HSP90AB3P, SV2B, MTMR9, ITPR1, GSTM3, NDUFA2, HINT1, TMEM147, PPA1,
PRDX2, SON, SCP2, MDH1, PSMB4, SRSF2, SERINC3, PSD3, SDHD, STMN2, MRPL16, ATP5PO, GPI, SYT1, ARF3, FIBP, VSNL1, CDH18, MGST3, ACYP2, ATP5PF, CRMP1, STXBP1, CLIP3, ARF5,
ATP5F1A, CLTC, UBC, DIRAS2, HSP90AB1, WFDC1, HOPX, TMSB10, NDUFS3, PSMC6, ABAT, GADD45GIP1, NRN1, LRPPRC, MACROH2A1, ITM2B, AP2M1, DYNLRB1, THYN1, COX4I1, APP, RNF6, SRP54, NDFIP1, EIF1B,
SLC25A3, EEF1E1, TACC2, CAP1, GPM6A, OLFM1, COPS5, SLC6A1, CHN1, PAFAH1B1
